Organism: Homo sapiens
Source: Harmonizome dataset HMDB Metabolites of Enzymes
Set type: metabolite
Association: protein-metabolite associations by manual literature curation
Measurement: association by literature curation

Genes (34):
APOA1, APOA4, APOA5, APOB, APOC3, APOE, CD36, CEL, CES1, CETP, CPT1A, CPT1B, CPT2, DGAT1, DGAT2, LIPA, LIPC, LIPE, LIPF, LIPG, LPL, MGLL, MOGAT1, MOGAT2, MOGAT3,
MTTP, P4HB, PLB1, PNLIP, PNLIPRP1, PNLIPRP2, PNPLA3, PNPLA4, SLC27A1

Gene list: TG(22:1(13Z)/24:1(15Z)/20:4(8Z,11Z,14Z,17Z))
Link: http://www.hmdb.ca/metabolites/HMDB51658
